# (R,S)-IFENPRODIL

Organism: Homo sapiens
Source: Probes & Drugs

Targets (22):
- ADRA1A (adrenoceptor alpha 1A): biochemical pActivity 7.0
- ADRA1B (adrenoceptor alpha 1B): biochemical pActivity 7.0
- ADRA1D (adrenoceptor alpha 1D): biochemical pActivity 7.0
- ADRA2A (adrenoceptor alpha 2A): biochemical pActivity 5.8
- CYP1A2 (cytochrome P450 family 1 subfamily A member 2): biochemical pActivity 4.7
- CYP2D6 (cytochrome P450 family 2 subfamily D member 6 (gene/pseudogene)): biochemical pActivity 6.7
- CYP3A4 (cytochrome P450 family 3 subfamily A member 4): biochemical pActivity 4.9
- FFP: biochemical pActivity 4.05
- GRIN1 (glutamate ionotropic receptor NMDA type subunit 1): biochemical pActivity 7.89
- GRIN2A (glutamate ionotropic receptor NMDA type subunit 2A): biochemical pActivity 7.89
- GRIN2B (glutamate ionotropic receptor NMDA type subunit 2B): biochemical pActivity 7.89
- GRIN2C (glutamate ionotropic receptor NMDA type subunit 2C): biochemical pActivity 7.89
- GRIN2D (glutamate ionotropic receptor NMDA type subunit 2D): biochemical pActivity 7.89
- GRIN3A (glutamate ionotropic receptor NMDA type subunit 3A): biochemical pActivity 7.89
- GRIN3B (glutamate ionotropic receptor NMDA type subunit 3B): biochemical pActivity 7.89
- HTR2A (5-hydroxytryptamine receptor 2A): cellular pActivity 6.38
- HTR2B (5-hydroxytryptamine receptor 2B): biochemical pActivity 7.02
- HTR2C (5-hydroxytryptamine receptor 2C): biochemical pActivity 6.13
- HTR7 (5-hydroxytryptamine receptor 7): cellular pActivity 6.29
- SIGMAR1 (sigma receptor chaperone 1): biochemical pActivity 7.66
- TMEM97 (transmembrane protein 97): biochemical pActivity 8.34
- TSHR (thyroid stimulating hormone receptor): biochemical pActivity 4.9
